# Sperm Motility Impairement in Testicular Male Infertility

Organism: Homo sapiens
Source: Enrichr library Elsevier Pathway Collection
Set type: genes taking part in a curated pathway
Resource: http://www.transgene.ru/disease-pathways/

Genes (18):
ALB, DNAI1, NME8, DNAH5, DNAI2, HVCN1, CFTR, CATSPER3, CATSPER4, DNAH11, ADCY10, SLC26A8, TEKT2, CATSPER2, CATSPER1, ATP2B4, ACR, SLC9C1
